Organism: Homo sapiens
Source: Harmonizome dataset GWASdb SNP-Phenotype Associations
Set type: phenotype
Association: gene-phenotype associations by manual GWAS curation
Measurement: genetic association by data aggregation from genome-wide association and other genetic association studies

Genes (365):
HLA-DRA, IL23R, STAT4, TSBP1, LPP, ATG16L1, NOTCH4, TNXB, BLTP1, OTUD3, ATXN2, ITGAM, HLA-DPA1, ERBB3, BAG6, TAP2, MCCD1, CARINH, HLA-F-AS1, EHMT2, CLEC16A, HLA-DMB, C2, NAA25, CD58,
NKX2-3, ETS1, CTSH, HLA-DQA2, HLA-DQB2, HLA-DRB4, IL13, EVI5, TAGAP, ZGPAT, CFB, TRAF1, TNFRSF1A, TNFSF14, AHI1, TNPO3, LACC1, BTNL2, PUS10, TNIP1, HLA-DQA1, TNFAIP3, GSDMB, CEP43, MST1,
MMEL1, BACH2, GLIS3, ANKRD55, CD86, SIRPG, IL2RA, HLA-DMA, CCR6, CD69, IFIH1, PRKD2, CYP24A1, METTL1, CDSN, PSORS1C1, POU5F1, CTLA4, CBLB, STAT3, SP140, PTPN2, TNFSF15, TCF19, SLC30A7,
KIF1B, BANK1, RNF5, BRD2, NCOA5, SPRED2, PPT2, CDKAL1, ZMIZ1, STAT2, LOC100506459, ITLN1, JAZF1, INAVA, ATXN2L, AGAP2, HORMAD2, SBNO2, DHX16, ICOSLG, AGER, TIMMDC1, MALT1, CD247, CD6,
IGF2, PHRF1, DKKL1, MAPK1, ZNF767P, SKAP2, ICOS, RNASEL, HLA-DPB1, PXK, PLEK, PVT1, ARHGAP31, CD40, CLECL1, CD226, SPATA2, MPV17L2, MERTK, C6orf15, ADAD1, SLC15A2, UBASH3A, BATF, CIMAP1B,
IL7R, CTNNA3, MLANA, ZFP90, LOC100506047, SLC44A4, IL17REL, MACIR, FAM107A, HLA-F, RPS6KB1, KCNMA1, ZBTB46, MANBA, SOX5, PRRC2A, HSPA1L, WHR1, MGAT5, EPS15L1, SKIC2, HCG22, HACE1, PRKRA, SPEF2,
LOC100294145, NELFE, SAE1, AK5, SUMF1, MSH5, MPHOSPH9, MYNN, SNHG28, TMEM39A, CLSTN2, SYK, GRB10, ARHGEF10, GPC5, PVR, ZNF433, KIF21B, VAV2, TRIM31, KANK1, MUCL3, LINC01551, ASAP1, PDZRN4,
CSMD1, LEKR1, NDFIP1, DNAJB11, RAPGEF5, RPL5, RREB1, RELN, FCRL3, NRXN1, MOG, C1GALT1, ALPK2, TRIM2, EGFL6, CHST12, PLCL2, NLRP11, CARMIL1, SLC24A3, TIAM1, TOGARAM2, TLL1, PCSK5, YWHAG,
MET, AXDND1, OPCML, TG, KPNB1, IL12A, LOC100506023, NCKAP5, GPR75-ASB3, SAMD12, VTI1A, POPDC3, POU2F3, FHIT, DDX39B, IMMP2L, HSDL1, ETV6, CDH18, PCDH7, DYSF, DIPK1A, ELMO1, ERBB4, PHACTR2,
HS6ST3, TRIM10, HDAC9, SDCBP2, NXN, TBC1D4, CLDN14, RNF213, PARD3B, TNKS, SMAD3, EFNA5, APBB1IP, MCTP2, CNDP2, GRM7, DGKQ, DPPA2, PKIA, HEMK1, RBMS3, CCHCR1, MAML3, GATC, CYFIP1,
NKAIN2, ALDH1A2, EVA1A, HSD17B2, CD300A, ZNF423, NSD1, CASK, COL27A1, SLIT3, NPHS2, DENND1A, ERG, TGFBR3, LRRC4C, PSORS1C2, ANKRD26P3, GRIK1, NRG1, GALNT17, CTNND2, STX8, E2F5, MAGEB10, TNP2,
RBFOX1, TRAPPC9, ST6GALNAC3, LOC388210, CACNA2D1, CPVL, MUC22, PTCHD1-AS, CPE, KSR2, ARHGEF12, CADM2, MUC21, SYN3, ZBTB20, CRACD, CPNE4, AACS, RIN2, BABAM2, ARHGEF3, TRIM26, ASB3, APOM, DNAAF4,
A2ML1, PLXNA2, CNTN6, ROBO2, OSBP2, NCF4, IL6, EPHA6, SFSWAP, LOC158435, RPS6KA1, ARHGAP17, PPP3CA, ZFP69, IL7, RAB3B, HNRNPLL, RRP1B, ALK, ARMC9, GFI1, AGBL1, KDM4C, TSPAN16, IRAK2,
GRIK4, GIMAP1-GIMAP5, DSCAML1, NOL10, TENM4, CENPM, AGPAT1, CHODL, RSPO2, NPAS3, C1QB, SUSD3, DOCK2, SORBS2, CADPS2, FBXO32, USP8, HPGDS, DNM3, LRRK1, UNC5B, PTGER3, CTNNA2, ICAM3, PDZD2,
CDH11, TTYH2, IL12RB2, HAPLN1, COL25A1, PAK5, TAFA1, MXD1, HDGFL3, DIAPH1, CYB5B, LOC440600, KLRB1, DSCAM, STK39

Gene set: abnormality of the vertebrae
An abnormality of one or more of the vertebrae. (Human Phenotype Ontology, HP_0003468)
Link: http://jjwanglab.org/gwasdb/gwasdb2/gwasdb2/go_trait/HP:0003468
